# NUMAC complex (nucleosomal methylation activator complex)

Organism: Homo sapiens
Source: Harmonizome dataset CORUM Protein Complexes
Set type: protein complex
Association: protein-protein complex associations from curated complexes
Measurement: association by literature curation

Genes (10):
ACTB, ARID1A, CARM1, SCYL1, SMARCA4, SMARCB1, SMARCC1, SMARCC2, SMARCD1, SMARCE1

Link: http://mips.helmholtz-muenchen.de/genre/proj/corum/complexdetails.html?id=86
